Organism: Homo sapiens
Source: miEAA, miRWalk GO mature

microRNAs (1):
hsa-miR-335-5p

microRNA set: GO0042289 mhc class ii protein binding
